Kinase: BRD4 (bromodomain containing 4)
Species: Homo sapiens
Database: KEA3, PhosphoSitePlus 2021 library
Content: substrates from PhosphoSitePlus

Substrates (1):
POLR2A
